Disease: hypogonadotropic hypogonadism 18 with or without anosmia
Species: Rattus norvegicus
Database: Rat Genome Database disease ontology annotations
Description: A hypogonadotropic hypogonadism that has material basis in heterozygous or homozygous mutation in the IL17RD gene on chromosome 3p14, sometimes in association with mutation in other genes.
Identifier: DOID:0090076
Synonyms: HH18; IL17RD-RELATED CONDITION
Parent terms: is a autosomal dominant disease; is a autosomal recessive disease; is a hypogonadotropic hypogonadism; is a Olfaction Disorders
Evidence codes: ISO sequence orthology

Genes annotated directly (1):
- Il17rd (interleukin 17 receptor D): ISO from OMIM; ISO from ClinVar PMID:25741868
